Set: RASSF5
Species: Homo sapiens
Database: Harmonizome dataset Pathway Commons Protein-Protein Interactions
Description: Ras association (RalGDS/AF-6) domain family member 5. This gene is a member of the Ras association domain family. It functions as a tumor suppressor, and is inactivated in a variety of cancers. The encoded protein localizes to centrosomes and microtubules, and associates with the GTP-activated forms of Ras, Rap1, and several other Ras-like small GTPases. The protein regulates lymphocyte adhesion and suppresses cell growth in response to activated Rap1 or Ras. Multiple transcript variants encoding different isoforms have been found for this gene. [provided by RefSeq, Jul 2008] (NCBI Entrez Gene Database, 83593)
Link: http://www.ncbi.nlm.nih.gov/gene/83593
Set type: interacting protein
Association: protein-protein associations from low-throughput or high-throughput protein-protein interaction data
Measurement: association by data aggregation

Genes (513):
ACACA, ACTA2, ACTB, ACTBL2, ADARB1, ADH6, AGL, AGO1, AGO2, AGO3, AHCY, AHSA1, AIFM1, ALB, ALDH1B1, ALDH3A2, AMOT, AMPD1, ANAPC1, ANKRD28, ANKRD44, ANKRD52, ANXA1, AP2A1, APOBEC3B,
APPBP2, ASPH, ATG16L1, ATG3, ATG4A, ATG4B, ATG5, ATG7, ATP1A1, ATP5F1A, ATP5F1B, BAG4, BEND5, BUB3, C18orf32, C1QBP, CAD, CALU, CAPZB, CARM1, CCT2, CCT3, CCT4, CCT5, CCT6A,
CCT7, CCT8, CDC37, CDK3, CFL1, CHTOP, CIZ1, CKB, CLINT1, CLTA, CLTC, CLTCL1, COPB1, CORO1C, COXFA4, CPAP, CPSF6, CSNK2A1, CSNK2A2, CSTA, CSTB, CTPS1, CUL9, CYP2C8, DAP3,
DARS1, DAZAP1, DDX1, DDX17, DDX20, DDX24, DDX3X, DDX41, DDX5, DENND3, DGAT2L7P, DHX15, DHX8, DHX9, DLAT, DLD, DNAJA1, DNAJA2, DNAJC10, DNAJC7, DOCK1, DOCK6, DOCK7, DOCK8, DOK1,
DSG1, DSP, DST, DYNC1H1, DYNC1LI1, EEF1A1, EEF1A2, EEF1B2, EEF1D, EEF1G, EEF2, EFTUD2, EIF5A, EIF5A2, ELAVL1, ENO1, ENO2, EPRS1, ERC1, ERH, ERLIN2, ERP44, EWSR1, EXOSC2, F8,
FAM91A1, FASN, FBXW11, FGFR1OP2, FLG, FLG2, FLNB, FLNC, FOXK1, FOXK2, FUNDC1, FUS, FYCO1, GABARAP, GABARAPL1, GABARAPL2, GAPDH, GART, GDI1, GFAP, GGH, GLO1, GMDS, GMPS, GPI,
GRB2, GRWD1, GSTP1, H1-2, H2BC21, HACD3, HADHA, HADHB, HERC2, HIPK1, HNF4A, HNRNPA0, HNRNPA1, HNRNPA2B1, HNRNPA3, HNRNPAB, HNRNPC, HNRNPCL1, HNRNPD, HNRNPDL, HNRNPF, HNRNPH1, HNRNPH2, HNRNPH3, HNRNPK,
HNRNPL, HNRNPM, HNRNPR, HNRNPU, HNRNPUL1, HNRNPUL2, HRAS, HSD17B10, HSP90AA1, HSP90AB1, HSP90AB2P, HSPA1B, HSPA1L, HSPA4, HSPA4L, HSPA5, HSPA6, HSPA7, HSPA8, HSPA9, HSPB1, HSPD1, HSPH1, HUWE1, IARS1,
IGF2BP1, ILF2, ILF3, IPO11, IQCB1, IQGAP2, IQSEC1, IRS4, ITCH, JUP, KCNH2, KCTD12, KEAP1, KHDRBS1, KHSRP, KLHL12, KPNA2, KPNB1, KRAS, KRT1, KRT10, KRT13, KRT14, KRT16, KRT2,
KRT24, KRT27, KRT5, KRT71, KRT75, KRT76, KRT77, KRT78, KRT9, KYAT3, LATS1, LATS2, LGALS3BP, LLGL1, LRCH1, LRCH2, LRCH3, LRRC47, LSM7, LTV1, LUC7L2, MAP1A, MAP1B, MAP1LC3A, MAP1LC3B,
MAP1LC3C, MAP1S, MAP4, MAP4K4, MAP7D1, MARS1, MAT2A, MATR3, MCCC2, MCM3, MDH2, MDM2, MIF, MMP2, MOB1A, MOB1B, MOB2, MOB4, MOV10, MRAS, MRPL40, MRPS11, MRPS14, MRPS22, MSH6,
MTAP, MTHFD1, MTHFD1L, MYCBP2, MYO1B, NAP1L1, NCOA5, NEB, NEDD4, NEK1, NEK9, NFKB1, NIPSNAP1, NIPSNAP2, NME1, NONO, NPM1, NRAS, NSMAF, NUCLEOLIN, NUDT1, NUDT21, NUP210, NUP214, NUP88,
OAT, PABPC1, PAICS, PCMT1, PCNA, PDCD6, PDCD6IP, PDHB, PDIA6, PDXK, PEF1, PFN1, PHB1, PHB2, PHGDH, PKM, PLEC, PLOD1, PLOD3, POFUT2, PPA1, PPIA, PPP1CC, PPP2R1A, PPP6C,
PPP6R1, PPP6R2, PRDX1, PRDX2, PRDX3, PRDX6, PRKAR2A, PRKCI, PRKDC, PRPF38B, PRPF39, PRPF6, PRPF8, PSMB5, PTBP1, PTPN14, PUF60, PURA, RAB3GAP1, RAB3GAP2, RALA, RANBP2, RAP1A, RAP1B, RAP2A,
RASSF1, RASSF2, RASSF3, RASSF4, RASSF6, RBBP6, RBM12B, RBM14, RBM15, RBM15B, RBM22, RBM3, RBM39, RBMX, RBMXL2, RCBTB1, RCC2, RNPS1, RPL11, RPL12, RPL13, RPL14, RPL18, RPL18A, RPL21,
RPL22, RPL23A, RPL3, RPL31, RPL38, RPL4, RPL5, RPL6, RPL8, RPLP0, RPLP1, RPLP2, RPS13, RPS14, RPS16, RPS17, RPS2, RPS20, RPS3, RPS4X, RPS8, RPS9, RPTN, RRAS, RRAS2,
RRP1, RTCB, RUVBL1, RUVBL2, S100A9, SAFB, SAFB2, SAMHD1, SAV1, SDHA, SEC23A, SEC24B, SEC24C, SEC61A1, SERBP1, SET, SF3A1, SF3B3, SFPQ, SH3GLB2, SHMT1, SLC16A1, SLC25A13, SLC25A3, SLC25A5,
SLC25A6, SLMAP, SMARCC2, SNRNP200, SNRPB, SNRPC, SNRPD1, SNRPD3, SNRPE, SNRPG, SNX5, SPTAN1, SPTBN1, SQSTM1, SRP9, SRPX, SRRM2, SRRT, SRSF1, SRSF10, SRSF2, SRSF3, SRSF4, SRSF7, SRSF9,
SSB, SSBP1, SSR4, STK3, STK38L, STK4, STRBP, STRIP1, STRN, STRN3, STRN4, SYNCRIP, TAF15, TAOK1, TARDBP, TCP1, TECR, TERF2IP, TFG, TGM3, THOC6, TIA1, TIAL1, TIMM50, TMA16,
TMEM160, TNRC6B, TPR, TRA2A, TRAP1, TRIM21, TRIM28, TRIM41, TTN, TUBA1C, TUBA3C, TUBA4A, TUBB, TUBB1, TUBB2A, TUBB4B, TUFM, TXN, U2AF2, UBA52, UBC, UBE2L3, UBQLN1, VAPA, VIM,
WDR48, XPNPEP3, XPO6, XRCC5, XRCC6, XRN2, YAE1, YBX3, YLPM1, ZCCHC8, ZNF207, ZNF326, ZNF638
